# regulation of motor neuron migration

Organism: Danio rerio
Source: Gene Ontology annotations
Aspect: biological process
Evidence codes: IMP mutant phenotype

Any process that modulates the frequency, rate or extent of motor neuron migration.

Genes annotated directly (2):
- dpysl2b (dihydropyrimidinase like 2b): acts upstream of or within, IMP PMID:33336710
- mdga2a (MAM domain containing glycosylphosphatidylinositol anchor 2a): acts upstream of or within, IMP PMID:25572423

Identifier: GO:1905483
Parent terms: is a regulation of neuron migration
Regulates: regulates motor neuron migration
